Organism: Homo sapiens
Source: Harmonizome dataset Guide to Pharmacology Chemical Ligands of Receptors
Set type: ligand (chemical)
Association: receptor-ligand (chemical) associations by expert curation
Measurement: association by literature curation

Genes (1):
- GLP1R (glucagon like peptide 1 receptor)

Set: exendin-3
A 39-membered polypeptide consisting of His, Ser, Asp, Gly, Thr, Phe, Thr, Ser, Asp, Leu, Ser, Lys, Gln, Met, Glu, Glu, Glu, Ala, Val, Arg, Leu, Phe, Ile, Glu, Trp, Leu, Lys, Asn, Gly, Gly, Pro, Ser, Ser, Gly, Ala, Pro, Pro, Pro and Ser-NH2 residues joined in sequence. It is isolated from venom of the Gila monster lizard Heloderma horridum. (Chemical Entities of Biological Interest Ontology, CHEBI_75469)
Link: http://www.guidetopharmacology.org/GRAC/LigandDisplayForward?ligandId=3730
